Organism: Homo sapiens
Source: Harmonizome dataset PFOCR Pathway Figure Associations 2024
Set type: pathway
Association: protein-pathway associations extracted from figures in published literature
Measurement: association by literature curation

Genes (7):
- APC (APC regulator of Wnt signaling pathway)
- BDNF (brain derived neurotrophic factor)
- CDC42 (cell division cycle 42)
- GSK3B (glycogen synthase kinase 3 beta)
- RAC1 (Rac family small GTPase 1)
- RAP1B (RAP1B, member of RAS oncogene family)
- RHOA (ras homolog family member A)

Gene list: PMC2773638__F4
Coordination of extracellular and intracellular signaling regulates cytoskeletal dynamics and axon formation (Pathway Figure Optical Character Recognition, )
Study: PMC2773638
Link: https://pfocr.wikipathways.org/figures/PMC2773638__F4.html
